Gene list: KMS27
Species: Homo sapiens
Database: Harmonizome dataset CCLE Cell Line Gene Expression Profiles
Description: cell line derived from haematopoietic_and_lymphoid_tissue (Cancer Cell Line Encyclopedia)
Set type: cell line
Association: gene-cell line associations by differential expression of gene across cell lines
Measurement: gene expression by microarray

High expression (738):
MEP1B, C5AR1, MFAP3L, AVPR1A, PPP4R3C, SLAMF7, SPACA3, LOC644656, TSEN15, DDX49, ZNF788P, DNASE2, TLR7, LINC00528, LOC100130100, GABRG1, ADGRE1, SRPRB, RAP1A, CHMP4A, MICOS13, CHID1, GPR63, LINC01023, FBXL8,
ASB2, TREML2, AMPD1, EPHA6, LOC339298, LOC100129104, ZFAT, CARS1, HS3ST3B1, PEX16, SPTY2D1, GRIA1, PRPF19, FKBP2, OR1J2, STS, ERLEC1, CYLC2, QPCTL, SLC25A5-AS1, CCDC159, ZNF275, ZNF155, ZNF343, SLC35F2,
NUDT22, LOC400655, FLJ25758, ANKRD34C, LOC284561, RBM34, CBLN2, ANKRD36BP2, SPRR2A, MYDGF, HCG9, IGKC, PKD1L1, APOBEC3D, FGF21, LOC100272217, SEL1L, FKBP11, LOC730101, FEN1, AGA, AMZ1, EPRS1, MUS81, HTR5A,
CLPTM1L, LOC284648, MIS12, MAN1C1, TXNDC15, MIR4453HG, ADAM23, LRIT1, SYVN1, CEP128, MYF6, THBS4, LINC01551, RGS16, EDRF1, CCR10, NDUFB7, CFAP54, LOC100506974, FANCF, SPIN3, HARBI1, DRC5, CTH, FDXACB1,
ALDH1L2, MGAT2, ZNF557, POLR1B, MTRR, TM6SF1, PRKACG, MALRD1, PLA2G2E, TRIB1, MANF, CHAC1, FLRT1, STT3A, SRPRA, PKHD1L1, TDRD1, RIOX2, DERL2, DRD5, TLCD5, ZC3H10, GPHB5, CRNDE, MANEA,
PGBD4, DPM2, EIF3G, PSAT1, UBA52, PDLIM3, RNASEH2C, CYP2R1, TAS1R2, LINC00324, LOC100506470, IFI27L1, B4GALT3, RNF122, LOC100507250, LPAR6, LOC100507316, IL27RA, TAS2R13, CNBD1, LPO, RGS6, STARD6, ADO, WDR45,
ANKRD60, HRG, LOC100506713, INHBE, CPEB3, SRSF8, TTC38, EGR2, PIK3CG, GFRA4, PKD2L1, SELENOK, C16orf86, DDOST, MRPL54, SLC25A45, GPT2, GPR88, HIGD1B, ALG2, RNF215, HERPUD1, TIMM10B, MEI1, DNAH1,
CCDC88B, PRORSD1P, ISL2, LOC100270804, HSPA13, INTS6-AS1, FAM174C, CHUK, PNPLA5, UNC13C, ZNHIT2, RNF148, SPCS3, FRMD6-AS1, SPRR2C, GARS1, LRRC18, KATNB1, SZT2, ZNF227, PLPP5, TMED5, PUS3, DENND2C, ZNF490,
PCAT4, PEX5L-AS2, ERAP1, CLEC4G, IL12RB1, WDR93, C11orf65, DNAJB8, IGHV4-31, CCDC163, TMEM223, TRMT112, TRADD, LOC100506406, PDK1, ARSG, ZNF587B, LONP1, BARX2, LINC00112, LIME1, ZCCHC8, C20orf202, CLP1, MCTS1,
RGS1, SLC43A1, PRDX5, MBD2, SEC24A, PLEKHG7, GAS2, DPAGT1, LOC100507599, TXNDC11, TANK, CD163L1, SNHG20, LOC730236, ACSBG2, UBALD2, XIRP1, OR1C1, HEXA-AS1, WNT10A, NAP1L2, TFB2M, MAGEC1, CFAP68, TEX13B,
FOXR2, ZDBF2, CTC1, CHRNB1, SOHLH1, COL19A1, HMCN2, SELENOH, MAGEA1, OR2J2, SYNE3, ARFGAP3, TTC17, LOC100506331, LOC100127974, GSC2, NOP9, COPB1, PHGDH, ZNRD2, BANK1, SSR4, FLJ41757, LINC00421, CT83,
SLC25A46, POLR2J4, CYLC1, SLC39A3, BBC3, KAT5, SRD5A3, PIN1P1, BTN3A1, EIF3M, LINC00173, FICD, EIF1AD, CHST12, TRAPPC4, RBL2, ELL, SLC39A9, TBL1Y, IRF4, EIF2AK3, ARX, CASP16P, GPLD1, REM2,
DERL3, CCDC57, TSHR, MMD2, MOGAT2, IL16, SVIP, ANKRD30A, FOXN1, OR2C3, OR8D2, RGL1, MARCHF10, JAKMIP1, CD38, CALHM3, JSRP1, KTI12, LOC100506379, SERPINB12, MRPL23, FAM209A, IL4I1, DUS3L, SSR2,
RPL3L, CRYGB, ERP29, ERC2-IT1, ZNF333, BET1L, FTSJ3, CD28, SPCS1, TRPV3, TMEM208, SIGLEC9, PAAF1, ADA2, SPATA31E1, DUSP22, PRDM1, GMPPA, TMEM218, EDEM2, RAD21-AS1, DNAJC3, TMEM109, SPATA31D1, DNAJC24,
SLC9A9, ADAM28, KCNA2, ERO1B, STK17B, TAS2R38, HTR4, TMEM258, LOC339352, ONECUT3, CHRM3, GPR25, NLRP9, SPATA24, DNAJB9, LOC100289230, SELENOS, CCDC110, IFNA6, LEFTY2, TNFRSF9, HINT2, COX7B2, LOC91450, SLC6A5,
FLVCR1-DT, ARPC5L, PDP2, SIGLEC7, C2CD2L, PSMD13, TTI2, FKBP6, KRT85, FERMT3, WDR83OS, SESN2, SH3BGR, KLF2, FAM114A2, SDR9C7, INCENP, SEC24D, INTS5, SPP2, TRAV23DV6, SCPEP1, UCHL5, UBA5, PIGM,
AKAP8, IFNA10, KCNK12, RPH3A, DDX53, KCNMB2, MED8, DDIAS, TNFRSF10A-DT, EDEM3, MSR1, LTN1, EPOR, S1PR2, DENND6B, CCPG1, ZNF485, TSPYL3, UCMA, LOC643355, NSMCE2, CD40LG, TNFRSF17, CYP27B1, ADRB1,
LOC100506325, FBXO40, C19orf53, PRKCSH, GYPC, KHK, H1-4, WARS1, CTSS, CCDC171, CCDC82, LOC100129917, PAOX, LINC00311, MBD1, BBIP1, SIGLECL1, B3GAT3, EXD1, SDF2L1, DCAF16, STX5, DNAAF2, TRMO, BTN3A2,
ATF5, PHYKPL, ZNF235, SMIM7, GCGR, TPRKB, ZBTB38, PABPC4, DDA1, MRPL34, LMBRD2, TATDN3, DNHD1, RTTN, ATP1A4, GAREM1, RCBTB2, LARP1B, BMP8B, HEATR9, THADA, TAS2R7, ZNF79, IFNAR1, REC114,
PET100, UGGT1, IGFLR1, GPATCH4, SEC61A1, UTP3, ADAM22, H1-2, ANKFN1, JCHAIN, SF3B2, TRPC4, LINC02145, CYTIP, HGC6.3, PIM2, SPACA1, H4C7, ELOF1, PABIR1, MIR497HG, RPS6KA5, CALR3, LOC554206, TPH1,
PPP3CA-DT, INPP4A, SLC28A1, KRT74, ADAM29, SRP19, HAX1, MZB1, INTS4, LOC100130428, RHEBL1, GRID2, PPIB, TUT1, FH, IFNAR2, LDLRAP1, LRP2BP, PLA2G2D, HPS1, P2RY10, VDR, UQCC5, FARSA, GPR32,
GPR108, TMCO1, LOC100505716, CNTNAP1, SEC22B, GRIK4, UBXN8, RASGRP3, IKZF3, THAP5, LCE2B, BATF3, CFAP97D1, C11orf71, IFNLR1, CSN1S2AP, GIMAP8, SSR1, FERD3L, ZNF222, TENT5C, ASB15, LAMTOR2, TMEM175, PLA2G1B,
AMIGO3, LOC100506851, SWSAP1, TSG101, FLJ32790, TRAV21, RPN1, CLEC2D, FIGNL1, ALDH16A1, SEMA4A, GHITM, IGLV9-49, ST6GALNAC4, SART1, YBEY, LY96, PRDM11, ERN1, CHERP, TNFAIP8, SHQ1, ALG5, ALG8, AIRE,
CHMP7, SVOP, SDHAF2, KXD1, FUT1, APOBEC3B, EML5, CATSPERD, CECR3, HNF4G, SDAD1, TIMD4, MPV17L2, GJA8, H3C8, RRP8, SRP54, CHRM5, IZUMO2, IDNK, WDR88, C8orf76, ZBP1, AA06, LINC00312,
SLC50A1, BTN2A2, RNF126, NOL7, FIBP, CCR2, H3C3, ZNF233, ZNF252P-AS1, ERC2, RNF113A, RAB39B, UFM1, CCDC30, KIF21B, FBXO38, UTP14A, PPM1M, SLC23A1, KLF15, CBX7, PLEK, MTDH, TMEM120B, E2F8,
DESI2, ZBTB26, TRPT1, PGPEP1, CCR5, C16orf82, CLPP, ZNF281, COG3, TMEM268, LINC00458, KRTCAP2, DIPK1A, FOXRED1, MCM6, SCNN1B, YJU2B, MASP2, ESR1, C15orf40, ALG10, CACNG6, RAB30, UBIAD1, OTOF,
PSMA1, LINC00330, GUCY2F, ANKRD37, ADCY1, NUTM1, ZPR1, TICAM1, ZFP62, DNAJC3-DT, IDE, LOC100505549, CD48, COMMD5, ACACB, LELP1, LYPLAL1, STBD1, EXOSC8, EIF2B1, UTP25, LOC442028, DPP3, MGC12916, LINC00485,
POP5, DAOA, LINC02716, H4C4, FAM185A, KRT76, SPNS3, ATP1A1-AS1, DLEC1, H3-4, NIBAN1, TAF10, ZSWIM6, HSD17B8, NHLH1, TIMM44, ZNF45, LOC100289361, ARV1, ALKBH3, RRP12, ORAI2, DESI1, MYRF-AS1, KRT3,
SLFN13, ISG20L2, MRPS21, TRAV13-2, OTC, ASNS, SEC23B, ARRDC1-AS1, CD58, NDUFA11, LOC729164, DEPTOR, HSH2D, SLC22A6, FMO3, ELP3, HEATR1, NCLN, GAS2L2, MNMIP1, NFXL1, OR10A4, PAX4, ACKR5, SLC22A1,
LINC00615, HRK, GUSB, MCOLN1, NLRP5, TOR3A, YJU2, CCDC9, DUSP12, SSX1, MCHR2, LIN7A, ZNF558

Low expression (194):
CDK19, DYRK2, CD81, TCFL5, NAXD, NUB1, CPNE2, VAPB, MRPS6, CSTB, BTBD3, IDH2, POR, NSMF, SLC5A3, TAB2, GRAMD4, SDHAF4, LAMC1, NCKAP1, BBS2, TRAV6, NIPA1, UBN1, RGL2,
ACSL3, CCDC92, PTPN12, KDM6A, IFT88, PFKP, LINC00597, FAIM, TUBB2A, CENPB, GLCE, ARHGAP39, HSDL2, RNF170, UNC119B, DENND5A, BTBD8, RAC1, DAB2IP, GLUL, RAB18, TCF7L2, SPG7, ADCY9, PKN2,
TLCD3A, BTG3, UBE2I, CRTC3, ZFYVE16, SYCP2L, SLC39A10, HERC2, JPT2, H1-10, USP6NL, ABHD10, ATP6V0C, ARHGAP35, ADGRA3, SLC20A2, TRMT11, ZDHHC20, DYNLT1, ZNF32, VANGL1, XXYLT1, CFDP1, KIAA1671, LYSMD2,
SH3PXD2B, DYNLT2B, ACACA, B4GALT5, TULP3, TNFRSF21, DGKQ, CDK2AP1, TMEM51, DNAJC5, MXRA7, TAOK1, SNN, KAT14, PPIA, EPB41L5, ZC3H6, RAB11FIP1, TPM1, DDAH2, DMXL2, LIMA1, RAB4A, SEPTIN7, MIER2,
ZFP90, MRFAP1, GINM1, SPHAR, STAU1, RRAS2, E4F1, ACTR3B, GAS2L3, HDAC2, SCCPDH, IL17D, PFKFB3, CDK16, PPIL4, TMEM181, LOC100130964, AGO4, SSH1, ZAP70, DYNC2I1, MFHAS1, SESTD1, FUCA2, PITRM1,
MSRB2, SERAC1, SSX5, CMTM8, GLO1, CTBP2, STAM, GALNT11, TMEM65, RTN4, VPS37B, ZNF652, MAP3K4, HGSNAT, ZFYVE21, SAP18, HK1, SCRN1, PRKAG2, MINDY2, SMYD3, FLNB, TSC22D2, ETS2, PRAG1,
TRIO, TBR1, TNS3, FNBP1L, STX7, LPP, PHC2, KIF16B, HIBADH, RAB11FIP3, METTL21C, CNOT6, ZMYM1, TXNRD3, PSRC1, MTCH1, SPIN1, SPATA12, HINT3, SERPINE2, PPFIBP1, YWHAZ, CYB5A, ANKLE2, ADD1,
GABRA1, AHNAK, RALA, JPT1, BLVRA, TPCN2, SLC32A1, MT2A, FBXO6, LRP11, APAF1, ENC1, SYNJ2, MARCKSL1, MECP2, TMEM185B, SAT1, SLC66A2, TAF7
